Factor: GTF2B (general transcription factor IIB)
Organism: Homo sapiens
Source: GTRD 20.06
Method: at least one ChIP-seq meta-cluster of the factor in the promoter, -1000 to +100 bp from the transcription start site

Bound genes (2777):
ORMDL2 QNG1 ERLIN1 ACAP2 MBTPS2 AL512604.3 CCN1 ARMC8 TEC TCTA AL353708.1 VPS33B-DT CCDC144NL RANGAP1 USP28 SNRNP40 ENSG00000277444 RNU6-781P MEMO1P4 DIAPH3 CEP95 REV3L PIEZO1 IFT172 INTS2
DHFR ZNF680 INTS5 MAP2K5 KIF27 PIGW TMEM128 MRPS22 CD69 CLCC1 SPMAP2L SAV1 PCBP2 STAR RN7SL1 TSPAN3 ENSG00000228265 NEMP2-DT RAB5IF SLC19A2 PSMC1 GTF2A1-AS1 RDH11 ATM GNPDA1
ADAT2 SLC2A3 NUP54 NOCT NUP205 E2F8 RPS27A ZNF343 RBM39 MRPS16 MICB KRT18 ENSG00000272525 XPO7 RNU1-108P MAIP1 H2AZ2-DT UBP1 DCAF1 MXD1 NIF3L1 RFPL4B LRPPRC IMP3 PANK1
ENSG00000260170 SNAI3 PCED1B TMEM69 U95743.1 RXYLT1 WDR48 CDK12 IARS1 ABHD17B PPIH HIF1A AC104506.1 NUP37 AFMID ENSG00000181222 ZNF700 AC015908.4 SDCBP ZNF564 RPS4X BAG3 IDI1 FASTKD1 HNRNPLL
AFG2B LOC101928053 MRFAP1 RPS28 RIOX1 SMARCA5 PPP4R3B-DT ZC3H12A RPS15A DBT CRLS1 SPAG6 COG8 SF3B3 TMEM237 HSPA5-DT PRDX1 CHEK1 PABPC4 EPM2AIP1 LIN9 UBL7-DT LOC105376944 ZNF3 Y_RNA
ELAC2 ENSG00000226864 MESD SELENOT PPP1R8 MDH2 PTCD1 YTHDF3 H1-3 DYNC1I2 H1-5 SNORD13 MRPL13 Z93241.1 CABLES2 STK17B ENSG00000269749 FNTA VEGFA ATP1B2 SRSF6 NUDCD2 TTC17 GTSF1 ENSG00000232412
ARPC5L ENSG00000227543 NUP42 ENSG00000261575 ENSG00000272192 FOSB ENSG00000279164 AL133551.1 ZNF747 ENSG00000186448 TYW5 RPL18A RSF1 GDF15 AC078846.1 KLRG1 AC112220.2 ZNF433-AS1 GPX4 TOP2A ANKRD34A ENSG00000257921 ZSCAN26 C2orf42 LAMTOR5-AS1
EIF4E ENSG00000224063 MIR3153 PRDX3 MDM2 CMC1 NAT10 NQO2 ATP5PO CKS1B RAB3GAP1 RPL6 DARS1 H2BC12 ZNF878 NOP58 ARMC1 TRA2A ESD TRIP4 CIRBP LOC124904634 PRMT6 ENSG00000255432 HGD
CPED1 ENSG00000257379 NDUFAF3 PIGBOS1 CARS1 KDM1A ZSWIM1 YAE1 SLC39A10 CTDSPL2 CCDC116 ZNF672 ZNF670-ZNF695 ENSG00000186152 AL139288.1 STXBP5-AS1 COSMOC RNF4 ENSG00000249345 APOBEC3D SRSF3 CDC37L1 KATNB1 FTH1 TFRC
RNU11 PRKAB1 C1D SMCHD1 PTPA AC073263.2 M6PR METTL2B MYL6B-AS1 UBE2D3 STAT4-AS1 WASL SLC25A3 PAX8 MIR3188 THUMPD3-AS1 PRP4K ZNF280A SNHG4 SERPINH1 GPRC5D-AS1 CDKAL1 MACIR HOXB-AS1 SSR3
ITGAV ID2-AS1 POLR2B LOC124900291 MRPL51 RN7SL525P UBAP1 HERPUD2 LOC124904154 BISPR TMED7 EEF1G TRIM28 ENSG00000279140 PDXP TIPARP BTF3 JARID2 SAMD4B ENSG00000230258 FUBP3 SRF TUBB2A RMC1 COX18
GATM GPATCH8 AGPAT1 SMARCA2 ENSG00000272523 PPIL3 ZNF20 DDX21 LIAS SFXN4 TRIM59-IFT80 ZRANB2-DT HDDC2 BTNL12P USP47 COX7B MICOS10 RHOF SNORD55 AL049780.2 AURKB SNHG12 RNU6-502P RPL28 LINC01635
XKR9 GSTCD NAXE TMEM259 ZSCAN16-AS1 ARHGAP18 ETS2 PSMD14-DT ZSCAN25 TRAFD1 BRK1 GTF2A1 PCYT1A RNA5SP146 ZNF726 RBM34 HOXB2 HBE1 CTPS2 SUOX ENSG00000274760 ATP7A MIR191 ZBTB37 MGST3
RPL27 DPH7 CORO7 ZNF106 U2AF1L4 ADIPOR2 EIF4G2 RPTOR TRA2B JPT1 RIMOC1 OR51B5 ENSG00000253603 CNKSR3 LEF1-AS1 TRAF3IP2-AS1 HNRNPA1 VWDE SAXO1 NUP62CL BMERB1 ENSG00000283549 RPL7A NME4 ENKUR
MPP1 RNF6 RPS29 EIF3D ENSG00000245322 TRIM25 GNAI3 DR1 MICU1 TAGLN2 OGFOD2 H2AC12 NSMCE1 NOL8 POLR3K BRIX1 CFL1 APTX INO80 PIGL MRPL57 MRPL20 ZNF565 CCDC7 ENSG00000233396
DDX19B AKR1A1 SAMMSON SARNP DPH5 MANEA-DT CAAP1 NDUFAF7 THADA MRPS30-DT XPNPEP3 CA13 ACAT1 EIF3E FOS DCUN1D5 NUP35 WDSUB1 WDR75 EREG SNRPC MTHFD1 XPO1 RNVU1-31 SNHG5
ACSL3 NDUFB5 PRKRA HSPD1 RCC2 TMBIM4 H3C13 BMS1P4 GANC NAMPT-AS1 AP4S1 TOMM5 RAD1 PLEKHA8 SEC61G MEAF6 AL358933.1 RPL15 SLC35A5 MOB1A CDC42SE1 WDPCP AC145285.3 SIAH1 CEP44
GTF2B ENSG00000283117 NABP1 SLC29A2 YIF1B NLGN2 ENSG00000004866 POLR3GL BAG2 CDC14A H2AX HNRNPA2B1 LINC01126 BUB1 ACTR2 ANP32B STYXL1 SRGN MED7 AIMP1 LRRC37A3 IRAK4 AC012150.1 C12orf57 PATL2
ZNF800 ENSG00000267990 PPP2R5A DNAJA2-DT TFDP2 ENSG00000257355 ZNF490 NSUN5 TRPC1 TARS2 MTIF3 TAF4B ORMDL1 NIFK-AS1 SATB2 VCPIP1 TMEM68 CDK2 ENSG00000234494 TXN GOLGA8B CBX5 AC127496.5 ENSG00000229947 RSL1D1
AC083880.1 KPNB1-DT ZNF195 CDC37L1-DT SNORD49A EIF3H RSBN1L RPS6 MAST4 METTL3 ENSG00000228327 H3C1 USP8 PLK3 EIF1AX TAB1 ASF1B SLC25A6 ENSG00000167774 ACTR1B WEE1 ENSG00000229666 MAP2K5-DT ENSG00000237945 RPS8
SPATS2 RPL41 SNX30 RPL22 ZBED8L BRCA1 ENSG00000254732 CKB TOP1 ERCC6L STK3 CRYZ UQCRH GINS4 JUND SKAP2 ARHGEF19 ZNF267 ISCA1 TMEM263 CAMKMT TTC27 MTRF1L SNORA21 CSKMT
TCF24 AKR1C1 AC016738.1 AC026770.1 BRIP1 POLR1A XRCC5 NOM1 MTRFR ALDH18A1 UBN2 WEE2-AS1 MPC2 STK26 RPL13A LINC00339 DDX46 AC114956.3 CKS2 PIK3CB SPRED2 ERV3-1 MED22 RPS9 MIR4733
HNRNPAB ERCC1 ENSG00000233509 ENSG00000226803 FKBP14 OCRL MIR4449 ENSG00000260342 BZW2 EPS15-AS1 ENSG00000245750 ZZEF1 USP25 ENSG00000120709 ENSG00000270024 CHCHD2 VCL ATG14 HIGD1A MKRN2 CAPZA1 ENSG00000188223 EMG1 ENSG00000264066 ST7L
ENSG00000275294 ZBTB4 OSGEP DUSP1 MYCL-AS1 PSMD14 AC013394.1 FTL KDM6A NME1 PTMA GGPS1 SNORD104 ATP5MF UBALD2 PHLDA2 ENSG00000244879 SRSF11 ENSG00000270136 LOC124900193 ENSG00000197182 AP005329.3 ABCE1 MYEOV LARP4
ELOF1 CCT6P1 TOB1-AS1 H4C1 FHL3 RAB27A CD46 SNORD1C KANSL2 VPS25 MTMR2 EPC2 SNORD101 BBIP1 ENSG00000256377 HES6 RPL12 RPS12 LOC100996437 MIR4435-2HG MRPS7 DENND2A MECOM CYP51A1 ACOT13
MDC1 TRIM24 AC004832.4 ZMYM5 NOL11 NSRP1 MRPS30 AC009086.2 ENSG00000279691 EXOSC8 H3C7 EBLN3P FOXJ2 ENSG00000231154 GABPB1 ARHGEF37 RMRP ENSG00000261459 RRP15 USPL1 ENSG00000281010 HNRNPF PHKB APLP2 NKAP
TBCCD1 TMT1A ING1 RNVU1-19 AC017002.1 ANXA2 SNORD45C RPL39 SYT5 ENSG00000269921 RANBP9 H2BC5 BTG1 CLSTN3 PPP4R3B SETDB1 H2BC9 DCAF6 FRG1BP SF3B4 SLC7A11 WDR25 AC132872.1 H4C8 RPL22L1
ARMCX5-GPRASP2 MRPL44 ENSG00000159216 TBPL1 CREM ENSG00000206828 RPS24 ZNF431 SINHCAF PSMA1 XIST ZNF253 COG4 MXD4 ENSG00000203497 LARS1 HYAL1 ARL6IP1 RNU1-67P ATAD2 KNTC1 POLDIP3 SCARNA2 ATF5 ENSG00000278013
SEC31A ENSG00000259943 P3H3 HSPA8 RC3H1-DT EEF1AKMT3 NDUFS4 EEF2 DDX39B LIN7C PLS1 EIF3A PTDSS2 AARS1 USP38-DT EIF3M NSMCE1-DT LOC105375523 AL449266.1 CEP57L1 NSUN4 SETD9 PPP2R1B LINC00958 LAMP2
MIR17HG CBFB DNA2 RGS2 ENSG00000267475 PPP3CC KCNQ1OT1 BCL2L13 H4C5 CARD8 ENSG00000174840 PPM1A FAR2 VAPA ZCCHC17 PPP2R5C OSR2 CDC25C NXF1 MRPL50 LINC02882 CHAC1 SNRPG AL360012.1 H2BC8
TSTD3 NFKBID VPS72 KMT2E TOMM70 ORC5 FCHO1 ENSG00000265313 MEIOB SREK1IP1 LYRM2 BCLAF1 TCEA1 OARD1 HMMR PPP1CA TTC21B PNRC2 ENSG00000228393 CEP131 ATG4C ZNF320 ENSG00000251396 RBIS EML2
RBP5 RPL36A-HNRNPH2 FMC1 BTG3-AS1 VCP MTERF3 AC019131.1 SUGP1 ACP2 RPL7 PITPNB SEC24C NDUFA6 CHAC2 TNPO3 PNPO AP000692.2 H2BC15 ZNF101 ZNF592 SLC3A2 NECAP1 NF1 ENSG00000245904 ENSG00000258017
RNF138 ENO1-AS1 DICER1-AS1 SNX30-DT MAPK8IP3 ENSG00000233797 GPANK1 ID2 TOPBP1 SDE2 H2AC13 BORCS5 TIPIN IL10RA SLC25A4 H2AC6 RNU5E-1 SIRT1 ZNF512 LINC01970 SNORA16A LSM5 RNU5E-4P ZNF189 ENSG00000187172
NARS1 GCC2-AS1 ZNF107 ZCRB1 MRPS18B PSMD5 CDK1 LBH ATF4 RNVU1-26 SYNCRIP ZNF681 TOMM7 PSMC5 ENSG00000259080 SUPT3H SNORD12C ZCCHC8 SLC25A40 NR2F2 MYL6B FAM76B ENSG00000277502 GLO1 BST2
LOC100506235 MRFAP1L2 H2BC21 IRF2BP2 H2BC4 TADA1 DLC1 LOC124904631 ENSG00000280440 SRSF8 STK40 U2SURP-AS1 HMGB1 PMF1 NDUFB2 CCZ1P1 RBM14 BBX CASS4 KIAA1143 GIN1 SPN PPP1R15A NR1H2 SYDE2
NEMP2 SRGAP3 ENSG00000259848 RNU7-27P FIRRM CREG1 ATP5MC2 TDRD3 LOC124904613 MT2A SNORA78 SAT1 SYF2 SAR1B VWA8-AS1 DGUOK ENSG00000279259 TBCA MRPL47 ZFAND5 ENSG00000232098 ZNF414 ENSG00000267268 DSCR4 RRM2
CRAT SEC11A CSE1L-DT WBP11 ANP32E ZNF764 HMGA1 FILIP1L RNVU1-2 RN7SL832P BMS1 AC009961.1 CENPP LRIF1 ZNF215 ZNF2 VMP1 DBF4 ENSG00000133961 CCDC90B EPM2A PCCA GALK2 LOC105274304 DFFA
USP54 PPIF H2AZ1 ADORA3 FMC1-LUC7L2 NFKBIA ENSG00000223635 FASTKD5 SERF2 GNPDA2 H2BC17 RALY RINT1 ENSG00000279865 PNPLA8 AC012358.3 CA5BP1 SSR4P1 PBDC1 SUPT5H ARRDC3 AC015912.3 RPL23A HIF1A-AS3 ZNF92
DDX39B-AS1 PAX8-AS1 TIAL1 ENSG00000282278 MTR EBPL TMEM18 CEP43 ZNF621 SNHG16 ZKSCAN3 ERMARD NRIP3 ENSG00000262001 AL596094.1 CARS2 ZCCHC7 CCDC107 LUC7L2 ENSG00000228791 RNU1-2 EIF4H ACO2 GADD45B PHF5A
PRORSD1P RPS23 RN7SKP114 STRBP BCAT1 BSG CHD7 PIP4P1 KIAA1191 LNP1 KCNC3 RPS26 AC142472.1 ARL15 ERN1 PMM1 MBD6 SNHG25 CSE1L SLC25A19 ENSG00000270673 MGAT2 SMYD3 RNU4-1 CCM2
AC120024.1 AL138831.1 RPLP0 MICOS10-DT ABCB9 H1-10 CFAP251 MYNN ENSG00000237753 STX18-AS1 DPM1 PLK4 LINC02739 C19orf48P H3-3A DRG2 AP3S2 LOC105372705 HCP5 EIF4A2 HSPA5 ENSG00000271991 RFFL TAF12 NIPBL
PPM1D GPC6 SFPQ DNAJC2 RNVU1-7 TM2D1 POLR3D KBTBD8 SERPINB9 PSENEN ENSG00000255513 KCTD20 ENSG00000267751 CORO1C RSL24D1 PDCD6IP RNVU1-27 ZEB2-AS1 RNF113A CSPP1 ZUP1 FLVCR1 PPP2R1A CISD2 SRP72
NPM1 DNAJA2 SNORD58B RCC1 ANAPC5 NCSTN TFPI NRM PDE7A SPICE1 CPNE1 TMEM41A TSR1 ABCB7 RBM25 RPL11 KLHL27 RPL26L1-AS1 NRIP3-DT BAIAP2-DT STX1B DGLUCY ST13 MTX2 CBLL1
H2AC4 BAIAP2 ENSG00000176912 ENSG00000277112 COA1 EGLN3 UQCC1 SHCBP1 ENSG00000231188 ZFAS1 CHD8 CEBPZ WASL-DT DPH5-DT CHD2 RPSA OCEL1 NDUFC2 DDX5 AL355001.2 THRB ADGRL1-AS1 CHCHD1 SLC7A7 MGME1
HBA1 DHX16 PMS2P4 LATS1 WDR44 SLTM ENSG00000279491 FASN LINC00052 CCT6B PCNP EBP PACSIN2 SNX5 ETFA ENSG00000256646 LINC01446 ASF1A TPM4 TIMM8A RPL26L1 P2RY1 ALDOC CLPX HES1
TAF9 SNHG7 DDIT4 LINC02987 ZNF600 HNRNPH3 KHDC4 STAG2 MRPL30 TIMM10 ENSG00000274605 ANAPC1 COPA ABCA11P BOLA1 TTC32 RPL26 ENSG00000278050 VIM SLC9A1 RBM7 EGR1 RIN3 KIF15 DNAAF6
MIR320A PTCD3 RDH10 SMIM19 CEP63 SNORA26 CLHC1 PHC2 FBXO38 BUD23 ENSG00000224157 NDUFS5 ANKRD40 GRWD1 GPBP1 CALR RORA-AS1 HNRNPL RNU5A-1 BDNF-AS PARAIL LINC01366 PPM1B PEX12 GAPDH
UGGT1 NOL10 CRTC3-AS1 SNAI1 WAC ENSG00000267321 RNU5B-1 MYO19 ETFB IKBKB-DT RNU5F-1 SYCP2L PHIP ZNF184 GLS MYLIP MCM8-AS1 CPSF6 EIF4A3 NRIP1 GSK3A NUP62 PARN ODAD1 ENSG00000277142
PPP1CC MRPL39 AMN1 TMED7-TICAM2 CCDC97 RAB2A TMCO1 MFAP1 TZMP1 RNH1 AL080276.2 MIR3912 NASP AC110769.2 CYB5D1 MALAT1 GSS ENSG00000272980 FRG1CP DALRD3 MDM4 LINC01524 RNVU1-18 TTI1 TPI1P2
ZNF791 USP39 MKNK2 RAD54L PRR13 ZMYND8 TATDN3 PRMT1 ENSG00000270761 BLM TNFSF9 ABCD3 TAF9B ENSG00000245910 ACTR3 GFY ITPR1-DT PNRC1 RPS27 GFPT1 MAN2A2 MIR4258 SPIN3 CUX1 HMGB2
CEP120 HSP90AB1 PPIP5K2 KDM8 VPS51 MTREX TPI1 AP002433.1 PXN-AS1 SLC30A6 ME1 HERPUD2-AS1 MCM9 ZNF561-AS1 DAG1 CNOT8 RNU4-2 TBC1D5 PYCR1 NR2F2-AS1 ZC3H6 TUBB3 DSTYK MRPS14 DNAJB11
UBC ENSG00000214189 VAMP1 B3GALT1-AS1 H2BC26 SGSM2 DNAJB1 MAU2 AHCTF1 AQP10 RNVU1-21 ANAPC10 IL4I1 TXNL4B POLI YWHAQ CSNK1A1 ENSG00000271918 MCL1 HSP90AA1 DEPP1 MNAT1 NAA35 ITFG1 OAT
RPL19 RNU12 SKIDA1 UBE2S MACO1 CPEB4 RNU5E-6P RPS17 RPS2 SRSF2 KDM4C PCDH12 ERH ZNF146 ZNF100 KAT8 CCNL1 APMAP LINC01169 COX5A PPP1R10 TRMT1 TSLIG3B EGLN1 BBS10
FAM117A RPL27A ORC2 RNU6-2 ABHD17A LOC105379109 SLC30A9 VDAC2 FUS TBX18 FAM135A C8orf44 NFYB RAN GPR137 SNORD15A SNORD25 CBX3 UFL1 KPNB1 ENSG00000245694 FHIP1B PDIK1L ETV1 USP10
Z94721.1 ZNF714 AIRIM LANCL1 TYW3 PIH1D1 DIPK2A UNC45A CSNK2B GGA3 ENSG00000255966 SMCO1 CTNNBIP1 XRN2 ANXA5 COX6B1 AC007952.4 ENSG00000254829 ABI1 BTBD10 LINC00383 RPL37A-DT SNORD27 AKAP3 RPL3
ZNF552 SERINC5 RIC8B MRPL32 ZNF780A ENSG00000259088 PGRMC1 COPS4 UBXN8 RNU6-1 RPS3A LINC01409 WNK1 PTPN12 RAB11FIP1 SNORA57 NUFIP2 SFT2D2 DHX38 RFC5 BPGM AKR1C3 IRAK1BP1 P4HA1 AC007029.1
ARID1A ZNF584 PMAIP1 LYSMD2 SCAND1 SSX1 SNHG29 AC005920.1 RNVU1-34 BX284668.6 INTS6 RBM38 SNORD3D PURB HSPE1 USF1 RTN4 TAOK3 ZNF281 NOP16 PNISR AC126175.2 NUDT3 SPEN TUFT1
DNAJA3 STIL ASH1L PARP2 WASF2 STX18 AC026191.1 PRIM1 SNHG17 TSR2 RPL35A UMPS NUDT2 ENSG00000152926 RSRC2 SPAG9 STT3B NAA38 SNX1 HSPA1L ENSG00000260000 ENSG00000256566 AKIRIN2 LINC03021 MT1X
ENSG00000280571 CTSH RNF19B NDUFC1 PYM1 HNRNPC ENSG00000239569 FIP1L1 SRP68 FBXO5 LBHD1 HAPSTR1 SGMS1 SLC16A1 TUBGCP3 ATG3 RNU6ATAC KRABD5 ZNF460-AS1 NFU1 MRPL16 CRADD RBM14-RBM4 ALG5 NUBPL
ZNF580 ARL4A ENSG00000238290 ENSG00000258529 TOMM6 FER H2AC21 AC008443.3 BAZ2B ERI2 ZFAND3 NDUFA7 FOXP4 TRIM27 ZNF143 FBXO9 CPLX1 LOC101927702 ENSG00000282682 ENSG00000223725 LSM12 BAAT RNF135 HMOX2 UCP2
YARS2 MIR5087 ENSG00000236269 IFRD1 LIMS1 SLIRP-OT1 H1-2 PIDD1 ENSG00000280046 PNN FAM131C NMRAL1 AC103591.3 PEX3 JUNB C11orf71 RFC3 TP53 TMSB4X LTAP1 BAD MRPL27 NCOA4 GRPEL2 AC073389.1
RPLP2 SOD1 OPN3 ENSG00000234261 NEAT1 ZNF143-AS1 GATA2 FAM13A LUZP1 HSPA1A RPS16 C2CD5 ENSG00000273269 H2AC1 LINC01287 OXA1L AP001330.4 IFT80 NME1-NME2 SGK1 DNAJA1 ATIC RNU5D-1 MTMR10 MTCH2
SLC71A1 SESN1 MIR762HG CA11 TAF4 AMD1 COIL ENSG00000259827 DHRS3 AC068831.6 GAS5 ENSG00000271361 R3HCC1L ZC3HAV1 CITED2 RALGAPA1 MDH1B AC079801.1 BMS1P4-AGAP5 PRKAG1 CCT8 ENSG00000273734 LINC00662 ENSG00000272195 ASCC3
NEU3 RNVU1-6 CDKN2AIP GNAQ SDC4 PHACTR4 LOC105374524 RPLP1 ETNK1 H2BC1 RNU7-1 COX7C ZNF675 EID1 AAMDC PEX6 PDLIM7 SDHAF4 ENSG00000267422 INTS12 MMADHC ENSG00000226419 DNAJC30 MED12 DDB2
ZNF738 TUBB NDUFS1 OXA1L-DT ENSG00000244513 MDH1 UMAD1 EEF1B2 UFSP1 PTCD2 RNVU1-14 REXO5 SLC30A6-DT MIR4754 HM13-AS1 SERP1 GNPAT BANF1 MRPL48 SKP1 PHF14 ZNF581 GLUD1P3 PRADC1 SNORD95
ZNF514 KLF6 LCP1 DDI2 H2BC13 B2M ENSG00000231770 LOC124902453 ENSG00000229862 SLC10A3 RNVU1-22 GIHCG NDUFA10 FGF13 AP2S1 HELLS U8 PDCD7 HEXIM1 MTRF1 TAF15 LIMA1 CETN3 RPS21-DT CMTR2
LDHB UTP3 MIR4519 SEPTIN9 THUMPD3 RPL29 VPS13B CANX SMIM15 DAGLA NPL C1QBP COQ5 SHC1 NDUFA6-DT ARHGAP21 RPL31 SOX6 PTDSS1 PHB2 ARHGEF2 KCNK5 PMEL HERPUD1 ID1
ZC3H8 ENSG00000253394 RPS11 INTS6L-AS1 SFT2D3 S100A13 ZBED11 ZSCAN9 BCAR3 ATP5MG RPF2 MBNL2 SNRPB VWA8 GUF1 ZNF283 AL645941.1 HSPH1 ADAM10 H2BC11 ZC3H15 ENSG00000224032 AP000474.1 TTC28-AS1 LINC01089
LRP10 NFKBIZ TBCC RPL37A PPDPF KANSL1 RNU1-148P RHCE SH2D2A HSDL2 CFAP20 EIF5 MKLN1-AS ZBTB38 USP38 SLC38A1 EHD1 H4C4 RIPK2 RPA2 NLRP1 MANBAL RPL8 GTF2F2 PDCL3
HSD17B6 TRAPPC6B COX20 SUCLG2-DT CA8 ENSG00000268750 INAFM1 GNE RNVU1-4 NBR2 BATF2 RPL34-DT SKA3 ENSG00000235354 TRIM11 CLIP1 ATP5F1B ANKRD17 COMMD1 CENPC HNRNPDL THAP2 INPP5F SLX4IP FUCA2
RTTN ASL DDIT3 TRIP11 CIAO2A ENSG00000279602 GNG5 PROSER2-AS1 AC002310.4 ACADM EIF4E2 AC010198.1 ENSG00000256966 MIR5188 SNORD43 ENSG00000255198 ENSG00000200084 RBM12B KIF21A ZFP36 PABPC1 ENSG00000266969 ZNF626 DICER1 DPY30
ATP5MF-PTCD1 TMEM62 SAT1-DT NDUFB1 RPS15 AK6 SNORD84 SOD2 CTNNB1 ENSG00000233836 ZNF93 AL139099.4 XPC ACKR2 MAN2C1 MPDU1-AS1 SHOC2 H2AC17 FRRS1 GTPBP2 ENSG00000156273 JSRP1 CLK1 SEC61G-DT ENSG00000257221
ENSG00000280403 RPL30 YTHDC1 CCNI CCT4 GALNT5 APEX1 SMIM30 SPA17 ERAP1 ENSG00000231802 CLN8 CEP350 LRPAP1 SUGCT RETSAT CHML SYAP1 RPS10-NUDT3 METTL18 TMIGD3 EMC4 NAMPT RPS7 ZNF573
RPL13 ETV2 PSMA5 LSM10 ACTG1 AC015849.2 H3-3B IPO11 SEMA7A NOSIP SP3 Z99572.1 MON2 EFCAB7 TOPORS ANKRD17-DT ZFP36L2 LUC7L3 BCL6 SNAP23 LINC02476 MSMO1 LINC02506 METTL1 MTPAP
RPS6KA5 STAG3L4 ANKRD50 ZNF655 SLC13A3 PANK3 ANXA1 MFSD11 HSPA1B GORASP1 KLHL28 SNORA24 NSD1 AC087388.1 UCHL5 PPFIA3 TOB2 KLHL20 ZNF589 ENSG00000235079 ENSG00000258790 UBAP2L ENSG00000255992 H2AC7 AL138966.2
SNW1 NEK9 AHCY MIR3667HG C16orf46-AS1 IKBKB EPC1 DEFB133 PTK2 RAD17 RPL38 AC090527.3 DUSP19 CD55 H2BC7 IER3 RPA3 MARCKSL1 TNPO1 ZNF670 ENSG00000261423 LRRCC1 C11orf98 CETN3-AS1 CYCS
AFF1 RRAGA MYL12A GOSR2 PLSCR1 TMEM87A CHORDC1 C2CD3 DSCR8 CPSF2 PRPF38B GDI2 SHC4 PKLR TAF11 LZIC C17orf75 ARID4B LINC02569 SNHG19 EXTL2 DNAJB4 SUCLG2 CPAP PXT1
ELMOD3 ENSG00000262481 TMA16 SNHG8 CAST MRPL3 AC092279.1 ARMH3 DANCR ENSG00000223745 SRSF7 BICRAL CDKN2C RPL21 CWC27 PCLAF HBG2 PMS1 TEFM RPL6P25 ZNF622 FSAF1 TMEM267 DARS1-AS1 AC135050.5
HLA-E ST8SIA6-AS1 RPL10 THAP9-AS1 SNRNP48 ALKBH2 ENSG00000229388 UQCRB-AS1 SNORD46 FOXP4-AS1 NAA15 MPDU1 DENND1B CAPRIN2 ZWILCH SSBP1 ENSG00000238123 RNVU1-28 ARL6IP6 ENSG00000280367 PIM2 PIR RPL14 NRF1 ENTPD1-AS1
CSNK2A1 SNORD42B RPL4 RO60 E2F7 DYNLT2 TNFRSF10A-DT RPL5 KRT8 MOCOS H2AZ2 NDUFAF1 TFCP2 DGKA AL672277.1 MIPOL1 GLUL WDR33 NDUFA13 WDR89 RNF10 TBC1D23 AGA PJVK ENSG00000233098
NUP88 CREB1 TINF2 ANO10 BCORL1 AC026401.2 NUSAP1 ATG16L2 PTBP1 YIPF3 TMEM14C OIP5 PSMB4 ECHDC1 CCDC88A RPRD1B SCHLAP1 RNU1-1 TENT5C SLC40A1 SOSTDC1 LOC105373888 H3C10 ENSG00000277108 SLC25A5-AS1
RNU4ATAC MTHFD2 ENSG00000255234 AGPAT4 ENSG00000242337 ENSG00000253320 CYP20A1 NEDD4L ZKSCAN1 DCAF11 C15orf61 RHAG GPCPD1 MSH3 ENSG00000258674 ENSG00000282870 TK1 AC087190.2 VPS33B HMGCS1 KPNA5 PPIA LINC01029 RNF215 ZMIZ1
DIMT1 FSCN1 OGT TTI2 SLEAR PDE11A MARCHF7 PSMC2 RPL36AL PHF2 AC034102.3 AC245014.3 PNRC1-DT CEP192 EIF1 MKLN1 MANEA ARK2N EIF3J NOP53 RPL10A ENSG00000260927 SNORD54 GPATCH4 LAMTOR5
ZNF708 ANKMY2 TRIM5 RC3H1 TRAPPC4 C11orf65 TICRR ENSG00000226553 GLUD1P2 FERMT3 RHOB STK11IP MRPL49 MED17 ORC4 RACK1 APTR RPS14 RNU2-17P C12orf60 H4C2 ALDH1A2 MTF2 MAP3K1 MBNL1
ENSG00000247199 ASH2L KCTD5 SMC1A SPTLC1 DCAF16 NSL1 AC008572.1 BPHL AC245052.1 CCNC DEPDC1B PGD MARK4 VIM-AS1 PSMA2 KRCC1 CBX3P2 ENSG00000256028 AP000769.2 RBM12B-DT YBX1 MAP2K1 EIF4G1 TBL1X
TUBA1C DDX17 MAD2L1BP VBP1 ALG10 SNORD60 AIG1 MVB12A LOC105369167 H1-4 PDE3B COA6 EME1 STRN TSSK6 CAPN15 GOSR1 INTS6L MIR3143 ENSG00000250061 NDUFB9 RPAIN DLGAP5 CTSC PSMC4
H2BC16P GTPBP1 TMEM167B NDUFA9 CCND2 RPS25 ENSG00000245281 XRCC4 MORF4L2 BBS4 EFCAB10 APOLD1 E2F3 SNHG1 TMPO ENSG00000105793 AL137802.2 RPL36A CHMP3 SLC25A5 MIR3190 RPS20 BCAN-AS2 EIF2S3 HIST1H3B
KRT19 IFITM1 RPS13 RIBC1 HNRNPH1 NUDT19 PPP1R12A UQCRC2 NET1 ZNF440 NCOA7 RPL23AP61 GPBP1L1 GTF2H2C SMPD4P1 SDSL THAP9 ENSG00000272562 AMPD3 TIGD1 DDR1 H2AC16 MRPS27 ZNF721 LETMD1
AZIN1 TOR1AIP1 ENSG00000273537 TNFRSF10A SEH1L FDXACB1 SNORD118 DDX3X TSC22D2 PPME1 SMC4 STAT1 KMT2D LINC01585 C2orf92 NMNAT1 CEPT1 DUS3L RNU2-2 NUS1 RNVU1-15 IDH3A ATF7IP2 FAU HMGN3
CDK19 LMO4 PSMC3 AL357314.1 EOGT S100A11 SLC20A2 HEPH PTGES3 MOB4 DST SRSF1 PTPN4 NIP7 GEMIN7 ARIH1 LDLR GGCT ENSG00000272888 ZFYVE26 CALCOCO1 RPL32P3 PPIL6 ENSG00000233246 MAP3K7
CYB561A3 PREPL PUS1 HSPA4 TRIM59 EED SOS1 COXFA4 AL392046.1 KDM5A KDM2A LINC00656 LINC00869 RPL24 FASTKD4 FRG1HP MITD1 ENSG00000255139 CASP10 PARK7 ENSG00000259595 CWC25 WDR1 LINC01399 H2AC15
S100A1 CHST11 LOC101929408 USP24 ELK4 LRSAM1 RNVU1-3 NRL MRPL1 MFGE8 AL353708.3 ITGB3BP NPAT VPS13B-DT ADARB1 ITK LCA5 LINC00240 ANGEL2 CYB5D2 LITATS1 UBOX5 THOC2 EZR JADE1
U2SURP TOB1 MTBP MED1 SQSTM1 MCM5 FTSJ3 CCNB1IP1 PUS7L CDCA8 LTN1 ENSG00000263020 ABHD5 SCAND3 SMPD2 TPP2 PDXK SLC7A5P1 ELF1 AL356488.2 NQO2-AS1 IQCH-AS1 OAZ1 LINC00881 ENSG00000115239
C2orf68 RPS3 HHEX ENSG00000262633 H2BC18 RPL17-C18orf32 CTNND1 CLNS1A RAI14 H3C12 SLC38A2 ELP3 AL136131.3 ENSG00000265888 BRAF WRAP53 RHOC ENSG00000276302 IPO7 MKRN3 ENSG00000258101 RABL6 P4HB LOH12CR2 NFYA
PARPBP RBM22 POLR1C TTC21A SNHG32 ENSG00000263809 PLSCR2 COX5B ZDHHC7 LRRC41 GTF3C3 RHOA LMNA C9orf85 RPL23 TUBB4B MYL6 RNF181 MIR4522 SHLD1 SNRNP25 ETFRF1 NT5DC1 DHRS7B CALM2
COPS5 SNHG15 SIAE TJAP1 JMJD1C AC004233.3 NEMP1 CFAP68 ZFC3H1 TMEM256 ZNF561 SNORD48 DCLRE1C CCNG1 MMADHC-DT GABARAP GEMIN6 SPRY2 AC015802.4 TGOLN2 LCMT2 EEF1D HEXB H4C12 H2AC20
NMD3 NUP133 PRMT2 AC023347.1 ELOVL6 PANK4 EEF1A1 ERVE-5 HSPE1-MOB4 MAT2B ZNF232-AS1 TNRC6B ENSG00000264538 ZEB2 LINC00886 FBXL5 MIR3199-2 PRKAB1-AS1 ENSG00000196826 CST3 CHD9 RPS5 ICE2 ABCF3 RNVU1-2A
CPS1 ZNF254 AC092944.1 ZNF430 H4C3 TXNRD1 TET1 ATF3 ATXN2L SNX3 SRP54 ENSG00000255663 ENSG00000255921 STRN3 PTGER3 IER2 ENSG00000279901 FOXP1 GSE1 H2AC25 SUCO ZNF43 MIR3613 ENSG00000278144 MRPS28
YAE1-DT PNP MAPDA C3orf86P MIR130AHG NORAD HSPB1 AP001267.1 ENSG00000250299 AL353771.1 FBXO11 ENSG00000281311 HECTD2 TEX30 UBE3A ENSG00000197912 TRAF7 TXNL1 SCD TMEM183A ENSG00000166848 HAVCR2 ENSG00000254635 ZFPM2 ENO1
HSD17B11 SNAPC1 TUBA1B APOBEC3C LRRC58 DRAM2 ENSG00000267179 ATR WDR74 LINC02583 ENSG00000228274 ADAP2 GBA1 CCNB1 NR1H3 WDR37 MBD5 AMMECR1 RBM12 ANAPC13 GABPB2 SNORA13 RPL32 ENSG00000251445 H4C11
AL021878.2 CEP85L MPLKIP ADIPOR1 RNF114 LRP6 DHX29 ZC3HC1 RNVU1-23 CARD8-AS1 ENSG00000270562 AC092143.2 LINC02432 AC011445.2 MOGS GADD45A HIGD2B ZSCAN12 PRRC2A CBR4 TMEM138 FAUP4 SNORD26 ENSG00000276058 OLA1
ITPR1 ENSG00000227540 DDX59 DNAI7 FUBP1 ETNK1-DT PPHLN1 CENPL C10orf95-AS1 AL365436.2 TGS1 CCDC134 TATDN1 LYPD5 ENSG00000264772 SDHC MRPL35 COX7A2 RAF1 HNRNPA3 AP2A1 MIR4727 FNBP4 ENSG00000282988 RPL7L1
RNU5A-8P FAM174B COMMD10 WARS1 PRDX6 FOXJ3 NACA BKGD CCT7 H2AC8 ZNF79 BAZ2B-AS1 MIB1 STAP2 RERE Z93930.2 POLE4 FTX SFXN5 RPL34 NAA80 KATNBL1 CDCA7 DECR1 C1GALT1
RPL17 ERRFI1 YWHAG RAD51AP2 HYAL3 KLHDC4 KARS1 LOC124900339 KRR1 ENSG00000237643 TMEM167A ACTB AP3B1 ENSG00000196605 ETV6 BZW1 ADD2 ENSG00000258704 PRORP TPRN TERC OSBP EXOSC9 ASPM ZNFX1
IWS1 NOP56 MIR142HG ATE1 ST6GALNAC1 RPL9 FLVCR1-DT SNHG3 ACOX1 INTS6-AS1 METAP2 UBL7 ENSG00000248503 TIMM17A UQCRB ARL14EP LSM8 TBCK RBM28 ZNF830 SETD5 ZRANB2 FLJ46284 SOCS2-AS1 G6PC3
MAPK1 CCNYL1 XBP1 CD81 ENSG00000230124 LOC105370532 GOT2 ENSG00000226200 PSPC1 NKIRAS1 DMAC2 EIF1AD SNHG26 BLOC1S6 ENSG00000249085 PNPT1 ENSG00000224358 CSRNP2 ENSG00000215146 CD2AP RPL36 MKKS EIF3J-DT IGDCC4 KIF11
MIR3189 SPAG5 ENSG00000275198 ENOPH1 DRC9 ZNF627 ENSG00000269514 RPS10 ENSG00000216775 DCAF12 YWHAE TYMS GPATCH3 SLC20A1 SPDYC NOA1 ENSG00000263307 SNORA50C AC127002.2 SOCS1 ZER1 SRBD1 NEMF FAM124B IER5
MOCS3 CLASP1 G3BP2 CEP57 CNBD2 SLC1A5 FASTKD2 H2AC11 COG1 KPNA2 ZNF587B MED18 CNOT1 ENSG00000205464 TOGARAM1 TOMM22 RNU2-63P MIER1 WSB1 C11orf58 IQSEC1 GCLM ARMCX5 TENT5C-DT CREB3L4
BRD2 PPP4R3A ENSG00000280987 NCAPG RCC1L RPPH1 ZMPSTE24 MLH1 ENSG00000269110 SLC39A9 ZNF232 AMN1-AS1 NDUFB4 TRIB1 BFAR MTDH MAT2A ENSG00000272617 FOSL1 ZBTB35 BTK Telomerase-vert GSTP1 ZMIZ1-AS1 RPS21
ATP5F1A AC006974.2 ZNF844 SLC25A16 CCDC80 MIA3 PKN2 TMEM209 LACTB2 ZNF311 EIF4A1 RPRD2 C19orf84 EMG1-1 ZNF207 ZNF460 TDP2 SAP18 TIGD5 SPATA1 DNTTIP2 CCDC77 MRPS9 MTFR1 MPND
ENSG00000256206 IER5L WDR36 SELENOH PIM1 VAMP7 ENSG00000234509 GTPBP8 KATNA1 AL033504.1 TAF1D RABGGTB ING3 ARL5A NFATC3 POU2F3 UBAP2 ENSG00000272647 FBXO8 SNORD59A HIPK3 SLC8B1 RBMX ASAH1 ENSG00000259316
ENSG00000283023 GIPC2
